Organism: Xenopus laevis
Source: Alliance of Genome Resources disease annotations
Evidence codes: IEA electronic annotation

Associated genes (2):
- grip1.L (glutamate receptor interacting protein 1 L homeolog): implicated via orthology, IEA based on GRIP1 (Hsa)
- grip1.S (glutamate receptor interacting protein 1 S homeolog): implicated via orthology, IEA based on GRIP1 (Hsa)

Disease: Fraser syndrome 3
A Fraser syndrome that has material basis in homozygous or compound heterozygous mutation in the GRIP1 gene on chromosome 12q14.3.
Identifier: DOID:0111406
Synonyms: FRASRS3
Parent terms: is a Fraser syndrome
